# H4 histone acetyltransferase complex

Organism: Homo sapiens
Source: Harmonizome dataset GO Cellular Component Annotations 2025
Set type: cellular component
Association: gene-cellular component associations from curated gene annotations
Measurement: association by literature curation

A protein complex which is capable of H4 histone acetyltransferase activity. (Gene Ontology, GO_1902562)

Genes (16):
GDNF HCFC1 KANSL1 KANSL1L KANSL2 KANSL3 KAT8 MCRS1 MSL1 MSL2 MSL3 MSL3B OGT PHF20 PHF20L1 WDR5

Link: http://amigo.geneontology.org/amigo/term/GO:1902562
